Organism: Xenopus laevis
Source: Xenbase phenotype annotations

Genes whose perturbation gives this phenotype (2):
- atp6v0c.L (ATPase, H+ transporting, lysosomal 16kDa, V0 subunit c L homeolog): mRNA injection PMID:21761475
- atp6v0c.S (ATPase, H+ transporting, lysosomal 16kDa, V0 subunit c S homeolog): mRNA injection PMID:21761475

Phenotype: increased pigmentation in the optic nerve
Increased or increasing of pigmentation of optic nerve.
Identifier: XPO:0103706
Synonyms: increasing of pigment in the optic nerve; optic nerve hyperpigmentation
